Organism: Mus musculus
Source: MSigDB 2026.2.Mm, GO biological process

Members (69):
- Afdn (afadin, adherens junction formation factor)
- Dlg5 (discs large MAGUK scaffold protein 5)
- Srf (serum response factor)
- Rac1 (Rac family small GTPase 1)
- Nphp4 (nephronophthisis 4 (juvenile) homolog (human))
- Grhl2 (grainyhead like transcription factor 2)
- Micall2 (MICAL-like 2)
- Rhoa (ras homolog family member A)
- Slc39a9 (solute carrier family 39 (zinc transporter), member 9)
- Dlg1 (discs large MAGUK scaffold protein 1)
- Pkp2 (plakophilin 2)
- Ctnna1 (catenin alpha 1)
- Dsg3 (desmoglein 3)
- Pkn2 (protein kinase N2)
- Pecam1 (platelet/endothelial cell adhesion molecule 1)
- Arl2 (ADP-ribosylation factor-like 2)
- Cdh5 (cadherin 5)
- Rhoc (ras homolog family member C)
- Fzd5 (frizzled class receptor 5)
- Ocel1 (occludin/ELL domain containing 1)
- Snai1 (snail family zinc finger 1)
- Rock2 (Rho-associated coiled-coil containing protein kinase 2)
- Tbcd (tubulin-specific chaperone d)
- Marveld2 (MARVEL (membrane-associating) domain containing 2)
- Vcl (vinculin)
- Ikbkb (inhibitor of kappaB kinase beta)
- Tnf (tumor necrosis factor)
- Ramp2 (receptor (calcitonin) activity modifying protein 2)
- Cgn (cingulin)
- Gpbar1 (G protein-coupled bile acid receptor 1)
- Cldn3 (claudin 3)
- Cldn19 (claudin 19)
- Prkch (protein kinase C, eta)
- Wdr1 (WD repeat domain 1)
- Esam (endothelial cell-specific adhesion molecule)
- Snai2 (snail family zinc finger 2)
- Il17a (interleukin 17A)
- Frmpd2 (FERM and PDZ domain containing 2)
- Epha2 (Eph receptor A2)
- Cldn5 (claudin 5)
- Rab13 (RAB13, member RAS oncogene family)
- Itgb1 (integrin beta 1 (fibronectin receptor beta))
- Gja1 (gap junction protein, alpha 1)
- Actn4 (actinin alpha 4)
- Myo1c (myosin IC)
- Gdf2 (growth differentiation factor 2)
- Mpp7 (membrane protein, palmitoylated 7 (MAGUK p55 subfamily member 7))
- Cldn9 (claudin 9)
- Ect2 (epithelial cell transforming 2)
- Acvrl1 (activin A receptor, type II-like 1)
- Tjp1 (tight junction protein 1)
- Cldn1 (claudin 1)
- Pard3 (par-3 family cell polarity regulator)
- Cldn6 (claudin 6)
- Prkaca (protein kinase, cAMP dependent, catalytic, alpha)
- Rock1 (Rho-associated coiled-coil containing protein kinase 1)
- Cdh1 (cadherin 1)
- Pak2 (p21 (RAC1) activated kinase 2)
- Wnt11 (WNT family member 11)
- F11r (F11 receptor)
- Pdcd6ip (programmed cell death 6 interacting protein)
- Abi2 (abl interactor 2)
- Pof1b (premature ovarian failure 1B)
- Fbf1 (Fas binding factor 1)
- Ocln (occludin)
- Rps6 (ribosomal protein S6)
- Marveld3 (MARVEL (membrane-associating) domain containing 3)
- Nphp1 (nephronophthisis 1 (juvenile) homolog (human))
- Nedd4l (neural precursor cell expressed, developmentally down-regulated gene 4-like)

Set: GOBP_APICAL_JUNCTION_ASSEMBLY
apical junction assembly
Exact source: GO:0043297
